Organism: Homo sapiens
Source: Probes & Drugs

Targets (4):
- PIK3CA (phosphatidylinositol-4,5-bisphosphate 3-kinase catalytic subunit alpha): biochemical pActivity 8.14; cellular pActivity 7.43
- PIK3CB (phosphatidylinositol-4,5-bisphosphate 3-kinase catalytic subunit beta): biochemical pActivity 5.72; cellular pActivity 5.5
- PIK3CD (phosphatidylinositol-4,5-bisphosphate 3-kinase catalytic subunit delta): biochemical pActivity 6.42; cellular pActivity 5.81
- PIK3CG (phosphatidylinositol-4,5-bisphosphate 3-kinase catalytic subunit gamma): biochemical pActivity 6.64; cellular pActivity 5.82

Compound: PD128769
